Organism: Drosophila melanogaster
Source: Alliance of Genome Resources curated wild-type expression

Genes expressed here (3):
- dsx (doublesex): (adult stage, in situ reporter) PMID:27855059
- elav (embryonic lethal abnormal vision): (adult stage, in situ reporter) PMID:27855059
- fru (fruitless): (adult stage, in situ reporter) PMID:27618265; (adult stage, in situ reporter) PMID:24440391; 2 more

Structure: adult fruitless pIP-e (male) neuron
Adult male fruitless neuron that develops from neuroblast DL1 (CP2) (Ren et al., 2016) and has its cell body in the posterior inferior protocerebrum (Cachero et al., 2010). There are approximately 30 of these cells per hemisphere (Cachero et al., 2010; Ren et al., 2016).
Identifier: FBbt:00110611
Synonyms: male pIP-e neuron
Parent terms: is a adult fruitless pIP-e neuron; part of male organism
